excinuclease repair complex
Pseudomonas aeruginosa PAO1, Gene Ontology annotations

Any of the protein complexes formed by the UvrABC excinuclease system, which carries out nucleotide excision repair. Three different complexes are formed by the 3 proteins as they proceed through the excision repair process. First a complex consisting of two A subunits and two B subunits bind DNA and unwind it around the damaged site. Then, the A subunits disassociate leaving behind a stable complex between B subunits and DNA. Now, subunit C binds to this B+DNA complex and causes subunit B to nick the DNA on one side of the complex while subunit C nicks the DNA on the other side of the complex. DNA polymerase I and DNA ligase can then repair the resulting gap.

Identifier: GO:0009380
Synonyms: excinuclease ABC complex; UvrABC excinuclease complex
Parent terms: is a endodeoxyribonuclease complex; is a DNA repair complex
Aspect: cellular component
Evidence codes: IBA biological aspect of ancestor; IEA electronic annotation

Genes annotated directly (3):
- uvrA (excinuclease ABC subunit A): part of, IEA
- uvrB (excinuclease ABC subunit B): part of, IEA; IBA
- uvrC (excinuclease ABC subunit C): part of, IEA; IBA
